phosphatidylcholine-retinol O-acyltransferase activity
Macaca mulatta, Gene Ontology annotations

Catalysis of the reaction: a 1,2-diacyl-sn-glycero-3-phosphocholine + all-trans-retinol--[retinol-binding protein] = a 2-acyl-sn-glycero-3-phosphocholine + an all-trans-retinyl ester + apo--[retinol-binding protein]. Recognizes the substrate both in free form and when bound to cellular-retinol-binding-protein, but has higher affinity for the bound form.

Identifier: GO:0047173
Parent terms: is a acyltransferase activity, transferring groups other than amino-acyl groups
Aspect: molecular function
Evidence codes: IBA biological aspect of ancestor; IEA electronic annotation

Genes annotated directly (1):
- LRAT (lecithin retinol acyltransferase): enables, IBA; IEA
